flower development
Arabidopsis thaliana, Gene Ontology annotations

The process whose specific outcome is the progression of the flower over time, from its formation to the mature structure. The flower is the reproductive structure in a plant, and its development begins with the transition of the vegetative or inflorescence meristem into a floral meristem.

Identifier: GO:0009908
Parent terms: is a reproductive shoot system development
Child terms with annotated genes: nectary development (2); floral meristem growth (1); floral meristem determinacy (17); floral organ development (260); floral whorl development (208); flower morphogenesis (11); specification of floral organ number (4)
Aspect: biological process
Evidence codes: IBA biological aspect of ancestor; IDA direct assay; IEA electronic annotation; IEP expression pattern; IGI genetic interaction; IMP mutant phenotype; TAS traceable author statement

Genes annotated directly (82):
- AP2 (Integrase-type DNA-binding superfamily protein): acts upstream of or within, TAS PMID:7919989 | involved in, IBA
- LFY (floral meristem identity control protein LEAFY (LFY)): acts upstream of or within, IMP PMID:11063709; IMP PMID:12324613
- LFR (ARM repeat superfamily protein): acts upstream of or within, IMP PMID:18846319
- GCR1 (G-protein-coupled receptor 1): acts upstream of or within, IMP PMID:11930019
- NAKR1 (Heavy metal transport/detoxification superfamily protein): acts upstream of or within, IMP PMID:21193571
- TAA1 (uncharacterized protein): acts upstream of or within, IGI with TAR2 PMID:18394997
- PAPS1 (poly(A) polymerase 1): acts upstream of or within, IMP PMID:23918356
- NPY5 (Phototropic-responsive NPH3 family protein): acts upstream of or within, IGI with ENP, NPY3 PMID:19075219
- EIF3E (eukaryotic translation initiation factor 3E): acts upstream of or within, IMP PMID:18067529
- NGA1 (AP2/B3-like transcriptional factor family protein): acts upstream of or within, IMP PMID:16603651
- IPP2 (isopentenyl pyrophosphate:dimethylallyl pyrophosphate isomerase 2): acts upstream of or within, IMP PMID:18319397
- CUL4 (cullin4): acts upstream of or within, IMP PMID:16844902
- AIL6 (AINTEGUMENTA-like 6): acts upstream of or within, IMP PMID:19542297
- NGA2 (AP2/B3-like transcriptional factor family protein): acts upstream of or within, IMP PMID:16603651
- DCAF1 (DDB1-CUL4 associated factor 1): acts upstream of or within, IMP PMID:18552200
- DCL1 (dicer-like 1): acts upstream of or within, TAS PMID:8787738
- UBP15 (ubiquitin-specific protease 15): acts upstream of or within, IMP PMID:18485060 | involved in, IEA
- ARF6 (auxin response factor 6): acts upstream of or within, IGI with ARF8 PMID:16107481 | involved in, IBA
- FER4 (ferritin 4): acts upstream of or within, IGI with FER3, FER1 PMID:18826427
- TAR2 (tryptophan aminotransferase related 2): acts upstream of or within, IGI with TAA1 PMID:18394997
- UBP16 (ubiquitin-specific protease 16): acts upstream of or within, IGI with UBP15 PMID:18485060 | involved in, IEA
- TOE3 (target of early activation tagged (EAT) 3): involved in, IBA
- GI (gigantea protein (GI)): acts upstream of or within, TAS PMID:10202817
- ATSTE14B (Isoprenylcysteine carboxyl methyltransferase (ICMT) family): acts upstream of or within, IMP PMID:18641086 | involved in, IEA
- MNP (GATA type zinc finger transcription factor family protein): involved in, IMP PMID:23335616; IBA; IEA
- SUC9 (sucrose-proton symporter 9): acts upstream of or within, IMP PMID:17098854
- PSD (ARM repeat superfamily protein): acts upstream of or within, IMP PMID:12913148
- PUCHI (Integrase-type DNA-binding superfamily protein): acts upstream of or within, IMP PMID:17630277
- PIN1 (Auxin efflux carrier family protein): acts upstream of or within, IMP PMID:20407025
- SAP (Transducin/WD40 repeat-like superfamily protein): acts upstream of or within, IMP PMID:10215627
- DOT2 (SART-1 family): acts upstream of or within, IMP PMID:18643975
- SEP3 (K-box region and MADS-box transcription factor family protein): acts upstream of or within, TAS PMID:11439126
- ENP (Phototropic-responsive NPH3 family protein): acts upstream of or within, IGI with NPY5, NPY3 PMID:19075219
- FER1 (ferretin 1): acts upstream of or within, IGI with FER4, FER3 PMID:18826427
- GATA20 (GATA transcription factor 20): involved in, IBA
- HAG1 (histone acetyltransferase of the GNAT family 1): acts upstream of or within, IMP PMID:12740375
- RPL27AB (Ribosomal protein L18e/L15 superfamily protein): acts upstream of or within, IMP PMID:21448008
- NGA4 (AP2/B3-like transcriptional factor family protein): acts upstream of or within, IMP PMID:16603651
- HVA22D (HVA22 homologue D): acts upstream of or within, IMP PMID:19151132
- AT5G08450 (zinc finger CCCH domain protein): acts upstream of or within, IMP PMID:24058159
- MP (Transcriptional factor B3 family protein / auxin-responsive factor AUX/IAA-like protein): acts upstream of or within, IGI with AMP1 PMID:17553903 | involved in, IBA
- AMP1 (Peptidase M28 family protein): acts upstream of or within, IGI with MP PMID:17553903
- LUH (LEUNIG-like protein): acts upstream of or within, IGI with LUG PMID:18390806
- SUP (C2H2 and C2HC zinc fingers superfamily protein): acts upstream of or within, IMP PMID:7477325
- CO (B-box type zinc finger protein with CCT domain-containing protein): acts upstream of or within, IMP PMID:28526714
- FER3 (ferritin 3): acts upstream of or within, IGI with FER4, FER1 PMID:18826427
- ACD1 (Pheophorbide a oxygenase family protein with Rieske 2Fe-2S domain-containing protein): acts upstream of or within, IMP PMID:16113212
- CDKC2 (cyclin dependent kinase group C2): acts upstream of or within, IMP PMID:17468259
- SEP1: acts upstream of or within, IDA PMID:7948914
- PA2 (peroxidase 2): acts upstream of or within, IMP PMID:22212122
- RPN12a (regulatory particle non-ATPase 12A): acts upstream of or within, IMP PMID:11826296
- NAP (NAC-like, activated by AP3/PI): acts upstream of or within, IMP PMID:9489703
- NPY3 (Phototropic-responsive NPH3 family protein): acts upstream of or within, IGI with ENP, NPY5 PMID:19075219
- CLPS3 (CLP-similar protein 3): acts upstream of or within, IMP PMID:18971429
- SPL3 (squamosa promoter binding protein-like 3): acts upstream of or within, TAS PMID:9301089 | involved in, IEA
- AIM1 (Enoyl-CoA hydratase/isomerase family): acts upstream of or within, IMP PMID:10521521
- BLI (BLISTER): acts upstream of or within, IMP PMID:20647345
- CUC1 (NAC (No Apical Meristem) domain transcriptional regulator superfamily protein): acts upstream of or within, IMP PMID:9212461
- GPAT6 (glycerol-3-phosphate acyltransferase 6): acts upstream of or within, IMP PMID:19959665
- CYP77A6 (cytochrome P450, family 77, subfamily A, polypeptide 6): acts upstream of or within, IMP PMID:19959665
- IBM1 (Transcription factor jumonji (jmjC) domain-containing protein): acts upstream of or within, IMP PMID:18218897
- AT5G45190 (Cyclin family protein): acts upstream of or within, IMP PMID:17468259
- PRS (Homeodomain-like superfamily protein): acts upstream of or within, IMP PMID:11751640
- ZTL (Galactose oxidase/kelch repeat superfamily protein): acts upstream of or within, IMP PMID:10998191
- SYD (P-loop containing nucleoside triphosphate hydrolases superfamily protein): acts upstream of or within, IMP PMID:11818058
- JAG (C2H2 and C2HC zinc fingers superfamily protein): acts upstream of or within, IMP PMID:14973281
- TCP1 (TCP family transcription factor): acts upstream of or within, TAS PMID:11470410
- ARF8 (auxin response factor 8): acts upstream of or within, IGI with ARF6 PMID:16107481 | involved in, IBA
- AGL20 (AGAMOUS-like 20): acts upstream of or within, TAS PMID:10995392
- STE14A (S-isoprenylcysteine O-methyltransferase): acts upstream of or within, IMP PMID:18641086 | involved in, IEA
- GATA19 (GATA transcription factor 19): involved in, IMP PMID:23335616; IMP PMID:25077795; IBA; IEA
- NFXL2 (NF-X1-type zinc finger protein NFXL2): acts upstream of or within, IMP PMID:21300918
- HSP81-2 (heat shock protein 81-2): acts upstream of or within, IMP PMID:14592967
- LUG (transcriptional corepressor LEUNIG): acts upstream of or within, IMP PMID:7743940
- MBP2 (myrosinase-binding protein 2): acts upstream of or within, TAS PMID:11678272
- REM1 (Transcriptional factor B3 family protein): involved in, IEP PMID:11842146
- SFH3 (SEC14-like 3): acts upstream of or within, IDA PMID:16697077
- GSH1 (glutamate-cysteine ligase): acts upstream of or within, IMP PMID:11382819
- BFT (PEBP (phosphatidylethanolamine-binding protein) family protein): acts upstream of or within, IMP PMID:20409005 | involved in, IBA
- JAZ1 (jasmonate-zim-domain protein 1): acts upstream of or within, IMP PMID:17637677
- AP1 (K-box region and MADS-box transcription factor family protein): acts upstream of or within, IMP PMID:11439126
- NGA3 (AP2/B3-like transcriptional factor family protein): acts upstream of or within, IMP PMID:16603651

Genes annotated directly: involved in, IEA (6):
AT4G03090, BAM3, SPL4, UBP17, UBP18, UBP19

Further genes annotated to more specific terms (270):
ABCB1, ABCB11, ABCB13, ABCB19, ADPG1, AFO, AG, AGD5, AGL13, AGL15, AGL24, AGL42, AGL6, AGO9, AMS, AN, AP3, APC4, ARF10, ARF2, ARP7, ARPN, AS2, ASL1, AT1G06170,
AT1G15330, AT1G29430, AT1G34640, AT1G44970, AT1G64405, AT2G02970, AT2G16800, AT2G22370, AT2G23950, AT2G27460, AT2G31210, AT2G31215, AT2G31220, AT2G41670, AT2G44010, AT3G10910, AT3G14380, AT3G52250, AT3G53040, AT3G56350, AT4G01810, AT4G16270, AT4G16850, AT4G18570, AT4G19180,
AT4G30880, AT4G35080, AT4G37180, AT5G05280, AT5G05300, AT5G10310, AT5G45780, AT5G50540, AT5G52150, AT5G52155, ATH1, ATHB-15, ATS, ATX1, ATXR6, BAM1, BAM2, BB, BEL1, BFN1, BOB1, BOP1, BOP2, BPEp, BRI1,
bZIP1, BZR1, CAL, CBSX4, CEP1, CHAL, CLL1, CLL2, COI1, CPD, CRC, CSI1, CSN5A, CTF7, CWINV2, cwINV4, CYP71, CYP78A5, CYP90D1, CYP94B3, DA1, DAD1, DL1, DOF4.7, DTX35,
DYT1, EFS, EMB2757, EMB2771, EMS1, ERL1, ERL2, ERS, ETT, FHA2, FMO GS-OX5, FOLK, FOP1, GAMMA CA2, GAPCP-1, GIK, GOA, GRP17, GRP19, GRP2, HAE, HAT1, HB-7, HB51, HDG1,
HDG12, HDG2, HDG4, HEC1, HEC2, HEC3, HEN1, HEN2, HEN4, HLL, HUA2, IAA19, IDA, IDD14, IDD16, IDL1, IDL2, IDL3, IDL4, IDL5, IND, INO, KAN, KAN2, KNAT2,
KNU, LOX3, LOX4, LRP1, LSH3, MEE5, MGP3, MIF2, MKK4, MKK5, MPK3, MPK6, MS1, MYA1, MYA2, MYB21, MYB24, MYB33, MYB56, MYB57, MYB65, MYB80, NAC074, NAC2, NAC6,
NAM, NIK3, NS1, NSN1, NTT, NUA, NUB, OPR3, OVA1, OVA2, OVA4, OVA5, OVA6, OVA9, PDF2, PEP, PFS2, PGAZAT, PHB, PHV, PI, PLC2, PM-ANT, PTL, PUB4,
QKY, QRT2, RAC3, RBE, RBL, RDR6, RMF, ROP2, ROXY1, RPK2, RPL, RPN10, RUS4, SAF1, SAG12, SAP130a, SAP130b, SARK, SAUR63, SCI1, SDG2, SEP2, SEP4, SERK1, SEU,
SGR5, SHI, SHP1, SHP2, SIZ1, sks16, SLK1, SLK2, SPK1, SPL, SPL13A, SPL13B, SPL15, SPL2, SPL8, SPL9, SPT, SQN, SRS, SRS5, STK, STM, STV1, STY1, STY2,
SUB, SWEET13, SWEET14, TCP15, TDF1, TGA10, TGA9, TOP1ALPHA, TPD1, TSO1, TT16, TWD1, UCN, ULT1, WRKY70, WUS, XIK, XIP1, XTH28, ZFP8
